Organism: Mus musculus
Source: MSigDB 2026.2.Mm, GO biological process

Members (5):
- Cln8 (CLN8 transmembrane ER and ERGIC protein)
- Slc17a8 (solute carrier family 17 (sodium-dependent inorganic phosphate cotransporter), member 8)
- Kcnj10 (potassium inwardly-rectifying channel, subfamily J, member 10)
- Itgb1 (integrin beta 1 (fibronectin receptor beta))
- Per2 (period circadian clock 2)

Gene set: GOBP_GLUTAMATE_REUPTAKE
glutamate reuptake
Exact source: GO:0051935
